GO term: methyl-CpG binding
Species: Xenopus tropicalis
Database: Gene Ontology annotations
Description: Binding to a methylated cytosine/guanine dinucleotide.
Identifier: GO:0008327
Parent terms: is a nucleotide binding; is a sequence-specific DNA binding
Aspect: molecular function
Evidence codes: IBA biological aspect of ancestor; IDA direct assay; ISS sequence or structural similarity

Genes annotated directly (3):
- cdx1 (caudal type homeobox 1): enables, ISS
- lrwd1 (leucine-rich repeats and WD repeat domain containing 1): enables, ISS
- tet3 (tet methylcytosine dioxygenase 3): enables, IDA PMID:23217707; ISS

Genes annotated directly: enables, IBA (4):
chtop, mbd3, mbd2, mecp2
